Set: PMC8709999-12859 2021 4529 MOESM5 ESM.xlsx-List Of Detected cDNAs-AKT1 AKT1
Species: Homo sapiens
Database: Enrichr library Rummagene kinases
Study: PMC8709999
Set type: gene sets mined from supplementary tables of open-access papers
Resource: https://rummagene.com/

Genes (38):
AR, ASXL1, ASXL2, BAP1, BRD4, CCSER1, CDKN1B, DIS3, EPC1, ERG, FBXW7, FOXO1, FUS, GLYR1, H3-3A, H3-5, HACE1, HDAC3, HOXB13, HOXC11, KDM1A, KLF4, MECP2, NF2, NFKBIA,
NSD3, PAF1, PATZ1, PAWR, PHF1, POU5F1, POU5F1B, RAB31, RFX5, SOX2, SPOP, TOP1, TP53
